Organism: Candida albicans SC5314
Source: Gene Ontology annotations
Aspect: molecular function
Evidence codes: IBA biological aspect of ancestor; IEA electronic annotation; IMP mutant phenotype

Genes annotated directly (4):
- PSY2 (Psy2p): enables, IBA
- RTS1: enables, IBA
- SAP190: enables, IEA
- TIP41 (Tip41p): enables, IMP PMID:26851402; IBA

Further genes annotated to more specific terms (2):
CAALFM_C303830WA, RRD1

GO term: protein phosphatase activator activity
Binds to and increases the activity of a protein phosphatase.
Identifier: GO:0072542
Parent terms: is a phosphatase activator activity; is a protein phosphatase regulator activity
Child terms with annotated genes: protein tyrosine phosphatase activator activity (2)
